Gene list: Single-Strand Mismatch
Species: Homo sapiens
Database: Enrichr library Elsevier Pathway Collection
Set type: genes taking part in a curated pathway
Resource: http://www.transgene.ru/disease-pathways/

Genes (12):
EXO1, FEN1, LIG1, MLH1, MLH3, MSH2, MSH3, MSH6, PCNA, PMS1, PMS2, POLE
